Gene set: TG(18:3(6Z,9Z,12Z)/18:3(6Z,9Z,12Z)/22:2(13Z,16Z))
Species: Homo sapiens
Database: Harmonizome dataset HMDB Metabolites of Enzymes
Link: http://www.hmdb.ca/metabolites/HMDB53073
Set type: metabolite
Association: protein-metabolite associations by manual literature curation
Measurement: association by literature curation

Genes (34):
APOA1, APOA4, APOA5, APOB, APOC3, APOE, CD36, CEL, CES1, CETP, CPT1A, CPT1B, CPT2, DGAT1, DGAT2, LIPA, LIPC, LIPE, LIPF, LIPG, LPL, MGLL, MOGAT1, MOGAT2, MOGAT3,
MTTP, P4HB, PLB1, PNLIP, PNLIPRP1, PNLIPRP2, PNPLA3, PNPLA4, SLC27A1
